Proteinuria
Homo sapiens, Harmonizome dataset DisGeNET Gene-Phenotype Associations

Link: https://www.disgenet.org/browser/0/1/0/C0033687
Set type: phenotype
Association: gene-phenotype associations curated from genetic association studies
Measurement: genetic association by data aggregation from genome-wide association and other genetic association studies

Genes (227):
ACE, ACE2, ACKR1, ACSL4, ACTN4, ADAMTS13, ADIPOQ, ADM, AGT, AGTR1, ALB, ALOX5AP, AMMECR1, AMN, ANLN, APOA1, APOE, APOL1, ARHGDIA, ATP7B, B2M, BAZ1B, C1QA, C1R, C3,
C6, CD2AP, CD46, CD55, CFB, CFH, CFI, CLCN5, CLCNKB, CLIP2, CLU, COA8, COL4A3, COL4A4, COL4A5, COQ6, COQ8B, CORIN, COX10, COX14, COX20, COX6B1, COX8A, CTLA4, CTNS,
CTSB, CTSL, CUBN, CXCL10, CYBB, DGKE, DLST, DNASE1, DNASE1L3, DPP4, EHHADH, ELN, ERCC4, ERCC6, ERCC8, F3, FAN1, FAS, FASTKD2, FGA, FH, FLT1, FN1, FOXC2, G6PC1,
GATA3, GBA1, GDNF, GLA, GSN, GTF2I, GTF2IRD1, GUSB, HAVCR1, HLA-B, HLA-DPA1, HLA-DPB1, HLA-DQA1, HLA-DRB1, HMOX1, HNF1B, HNF4A, HP, HPSE, HPSE2, ICAM1, IFNG, IL1RN, INF2, INSR,
IRAK1, ITGA3, ITGA8, KANK2, KCNE5, KIF1B, LAGE3, LAMB2, LCAT, LEP, LEPR, LIMK1, LMNB2, LMX1B, LPIN2, LRP2, LYZ, MAFB, MAGI2, MAX, MDH2, MEFV, MGAT5, MMACHC, MPV17,
MT-CO1, MT-CO2, MT-CO3, MT-ND1, MT-ND4, MT-ND5, MT-ND6, MUC16, MYH9, MYO1E, NCF2, NCK1, NCK2, NCKAP5, NEU1, NOS3, NOTCH2, NPHS1, NPHS2, NPPB, NR3C2, NR4A1, NUP107, NUP133, NUP160,
NUP85, OCRL, OFD1, OPTN, OSGEP, PAK1, PAK2, PAX2, PDSS2, PET100, PLCE1, PMM2, POMC, PPARA, PRDX1, PRODH, PRTN3, PSTPIP1, PTGS2, PTPN22, PTPRO, RAB38, REN, RET, RFC2,
RHOA, SAA1, SARS2, SCARB2, SCNN1A, SCO1, SDC1, SDHA, SDHAF2, SDHB, SDHC, SDHD, SERPINA1, SGPL1, SH2B1, SLC12A3, SLC25A11, SLC35A1, SLC37A4, SLC7A7, SLC9A1, SLITRK6, SMARCAL1, SNAP29, SNRPD1,
SOD1, SORCS1, SPP1, STAT4, STOX1, TACO1, TBC1D8B, TBL2, TFPI, TGFB1, THBD, TMEM127, TMEM163, TP53RK, TPRKB, TREX1, TRIM25, TRPC6, VEGFA, VHL, VPS33A, VTN, WDR19, WDR4, WDR73,
WT1, ZAP70
